MPV17L (Homo sapiens): relations recorded in curated interaction databases

MPV17L interacts with APP (BioGRID) [PMID 21832049]; ELAVL1 (BioGRID) [PMID 19322201].